Progressive Early-Onset Encephalopathy with Episodic Rhabdomyolysis
Homo sapiens, Rat Genome Database disease ontology annotations

Identifier: DOID:9009062
Synonyms: PEERB; TRAPPC2L-related condition
Parent terms: is a Rhabdomyolysis; is a brain disease
Evidence codes: IAGP association of genotype and phenotype

Genes annotated directly (1):
- TRAPPC2L (trafficking protein particle complex subunit 2L): IAGP from ClinVar; IAGP from OMIM; IAGP from ClinVar PMID:25741868
